Thap11 (THAP domain containing 11)
Mus musculus, DoRothEA

Confidence scale: A (highest, curated) to E (lowest, predicted from motifs or co-expression)

Confidence C, negative mode of regulation (115):
Med11, Rida, Pdcd10, Slc35b4, Itpr1, Ppp2r5b, Nop14, Desi2, Mrpl24, Smarcal1, Ccdc191, Tbc1d31, Ap2s1, Hsp90b1, Trappc3, Wbp2, Slc4a2, Babam1, Sympk, Smim13, Dnajc17, Dnajc18, Nutf2, Bub1b, Zfp444,
Nutf2-ps1, Wnk1, Cep128, Mrpl50, Hsph1, Cnpy2, Izumo1, Snap47, Prcc, Zscan22, Nudcd1, Usp48, Mad2l1bp, Ndc1, Ppp1r12b, Tmem208, Fto, Banp, Eif1b, Lmna, Pcm1, Pemt, Eif2s2, Itch, Dffa,
Nmt1, Calcoco1, Invs, Swt1, Pnkd, Dnm1l, Atl3, Skp2, Fbxl9, Slc25a19, Pnpla6, AU015836, Sox6, Chchd3, Rangap1, Chrnb1, Bola1, Rpgrip1l, Ubr2, Sh2d6, Vps41, Gpkow, Chchd4, Uba1, Lmbrd2,
Fam168a, Thrap3, Hcfc1r1, Vps50, Lsm10, Lysmd1, Fyco1, Fbxl19, Snx17, Cldn12, Pop1, Zfp605, Sel1l, Zcchc8, Mitf, Phb1, Eny2, Trmt1l, Sirt2, Snx27, Afg1l, Bub3, Mrpl42, Eif2b4, Dcakd,
Snx16, Prpf31, Tmem115, Nup153, Phf23, Cops7b, Hexim2, Erp44, Clp1, Cnih4, Dpm3, Ppcdc, Tmem109, Ccdc90b, Mtr
